# decreased cranium width

Organism: Mus musculus (genes given as human orthologs)
Source: Harmonizome dataset MPO Gene-Phenotype Associations
Set type: phenotype
Association: gene-phenotype associations from phenotyping studies of knockout mice
Measurement: association by various assays depending on phenotype

having a decreased side-to-side, or lateral distance of the cranium (Mammalian Phenotype Ontology, MP_0008526)

Genes (8):
EIF4H, LMNA, MMP14, NPR2, PC, RAF1, SOSTDC1, TBX15

Link: http://www.informatics.jax.org/searches/Phat.cgi?id=MP:0008526
